H3K79me2 K562 hg19
Homo sapiens, Enrichr library ENCODE Histone Modifications 2015

Set type: genes marked by a histone modification in a cell type, from ChIP-seq
Resource: http://genome.ucsc.edu/ENCODE/downloads.html

Genes (2000):
MLF1, MAP3K11, HS1BP3, CPS1, ZNF408, RHPN1-AS1, LOC645513, RETREG2, IL17RC, DCTN5, NUBP1, CYB5B, GAGE2C, MVB12A, DBF4, IL27RA, TMA7, LOC728743, ZBTB47, TTC28, C1orf53, TECPR1, TMEM128, HSPA8, TUBB2A,
ZNF823, CCDC51, BMI1, MUL1, RTCA, ZCCHC9, ERCC6L, LOC100130015, TROAP, CFAP119, WDR24, PNPO, SNORD42A, UFSP1, IDUA, ING5, MRPL46, CINP, IFITM2, DMC1, ULK3, ITGB1BP1, ZNF300P1, TST, CDS2,
GAS5, MXD3, LENG1, PALB2, NAGLU, SNORD1B, HLCS, NDUFAF1, LOC641298, LOC100294362, CDK11B, AP4E1, PGGHG, PFKL, TIGD7, MCAT, CREBRF, MRPL24, SPIRE2, SLC17A5, ABHD14B, HIP1R, C1orf74, PLD3, C16orf46,
LOC400752, PSRC1, MSTO2P, CENATAC, SLC39A13, ANKRD18B, ETAA1, SNORD4B, UBXN11, FBXO9, GPALPP1, GPER1, PIH1D1, ZDHHC16, AUP1, RECQL4, GPHRB, FBXL18, ANKRD26, SLC25A16, ZNF761, MYPOP, CD52, SPRYD7, TRADD,
LOC100507346, COA5, SOX18, KCNE3, CALR3, CEP76, ADAMTSL5, CTU2, SMYD4, LOC100131733, HEXA, LOC100130581, MIR1539, CCDC82, GSK3A, MIR3175, SLC46A1, PWP1, HELQ, HIGD2A, MORN2, ROCK1P1, XAB2, C20orf203, IL40,
SNORA71E, TDRG1, NPL, NUP88, CYBC1, APPL1, ZNF765, HES4, FKTN, NMT1, CYP4V2, ANKRD49, MYLK3, AAAS, CMC4, LOC100505666, RASIP1, WDR91, GAGE5, ZNF268, DNAJC9-AS1, ZNF2, ALDOC, ZNF14, CHAC1,
SEC11C, ZNF224, SNCG, CENPK, CSGALNACT2, GALE, LOC100506776, RHD, GON7, EXOSC1, PEX10, ELMOD3, VTI1B, NEDD8, SDSL, SMG6, ACOT8, PIGX, SNORD139, SEPSECS, ZNF691, OFD1, NHSL3, KLHL24, ZNF552,
GPR108, ANKRD40, MYOM1, ZNF426, DHX30, ATP6V0E2, ACHE, GAGE12F, TMEM147, H6PD, TSLIG3C, MIR550B2, MYD88, COX15, CAPNS1, DDX28, PRR19, PIGO, KLHL27, RNF166, CCDC97, ANKRD31, MRPS23, SELENON, FAM220A,
TSEN54, PODNL1, L3HYPDH, ZNF614, TM4SF19, TRAPPC2, CENPS-CORT, CCDC124, SLEAR, KIFC3, LOC100506713, ZNF81, PDHB, WDR3, CBX8, MRPL45P2, RBKS, TXNDC17, MELTF, TFPT, PXMP4, ARHGAP1, BTBD19, GLYCTK, SNORA19,
ATP5ME, RAB20, SORD, CROCCP2, C19orf44, PARP2, SLC26A11, MCRS1, CALML4, JMJD7-PLA2G4B, FOXO4, CYB561D2, TMEM208, RPL15, UBE2D4, ANKRD30BL, SNAPIN, CHCHD5, WNT5B, DELE1, USE1, FBXL9P, OR13H1, GTSE1, SERHL2,
ZNF621, MPST, ADAM3A, RPAP2, CCDC121, MTRF1, BANF1, LSM3, AACS, APOBR, TYK2, MST1, DPH1, MIR591, PPIL6, LETMD1, FKBP5, HARS1, ERG28, CRELD2, DUS1L, NOL3, BRCC3, NEK9, PHAX,
ZFP64, NOD1, LOC284751, H4C3, LRIG2, ENSA, NCDN, FAM86C2P, DIXDC1, SRR, EEF2KMT, MRPS24, PABIR1, GPAM, RRN3, SUN2, ZFAND2A, DTX3L, MRM3, STARD5, MIR548K, KLHL12, ZNF134, ECM1, ZSCAN20,
TEN1, RSPH3, ZNF510, LOC100272228, BTBD2, ZNG1E, SNAI3, LOC100306951, BABAM2, PRKACB, KCTD11, PRKCD, SDHAF4, ZBED8, RNASEK, MIR3160-1, TICAM1, DUSP23, MSL3B, PRKAG1, HBZ, GTSE1-DT, MIR106B, ICAM1, ZNF41,
HAGH, LOC100506033, HEXA-AS1, ALG14, TOB2P1, FAHD2B, CENPP, PRMT9, ARGFXP2, TIPIN, TULP3, SNORA48, SNORD88C, PKD2L2, MCM5, LOC283922, MBLAC1, ITFG2, THAP5, ZNF28, FAM3A, SC5D, CHEK1, KCTD18, MIR548B,
AP1M1, HGS, MRPL2, USB1, SCP2, AJUBA, LOC100652739, LY6E-DT, MLLT6, GANAB, UBL5, ZNRF2P1, CORO1B, USP28, PLAU, PCED1A, MTIF2, PBRM1, CPLANE2, RTEL1, AMZ2, ZNF319, MRPS12, C19orf12, ATF6B,
USP35, MRPL12, BUD23, SETD1B, DOCK7, DDB1, SIPA1L3, PEX12, DAPK3, DSN1, NDUFB7, ACTL10, TMEM185B, EXOSC5, LHPP, LOC729156, ZSCAN31, LOC401052, C11orf68, SERTAD1, CD99P1, ISY1, EME2, IRAK1BP1, KARS1,
TMEM17, UBQLN4, DYNLL1, HCN3, NUFIP1, FAM76B, VPS28, SSX1, MIR3157, CCDC169, LOC100129845, MATCAP1, CNP, ACACA, SPRYD3, ZNF417, ACAA1, LOC344967, CENPH, ZFP69B, DNAH3, TUFM, C11orf65, PTGR2, RUSF1,
DPP3, SDHC, ALG13, BAX, BATF2, CEP170B, TAF13, SMIM26, ATP5MGL, APOO, EPCAM, MPI, SLC35A4, MTRES1, RPGRIP1L, TTC38, IL2RG, EVA1B, TPR, MEIOB, CDC5L, LOC728978, SGSH, ZNF296, SDHAP3,
CNPY4, MFF, GEMIN6, CAND2, MIR643, PSMC4, NARF, ZNF791, ZNF230, MCM3AP, GPX4, RIPK2, GLT8D1, ST20-AS1, ACAA2, PRPF18, C2orf68, SNORA6, RGL2, ENTR1, BCORL1, CHCHD6, TCEAL1, LRRC14, RPS27L,
COG1, ARHGAP4, SPDYC, CSTPP1, PABIR3, EEF1AKMT2, HMGB2, MIR4519, SEC61B, ENTPD6, CIT, NUDT18, SNORD35B, EXOC3L4, TRAPPC5, SH2B1, POLE4, POP5, DNAJC30, PUS10, SAR1B, ZNG1B, RAB29, DDX51, IFT70B,
CEP78, NAGA, LOC729678, YIPF2, MIB2, GTF3C3, AK1, GGT7, BTK, PLPPR3, TARBP2, DHX57, R3HCC1, LOC731275, PEX11B, DDX19B, DGLUCY, RNASEH1-DT, LRRC28, COX5B, LOC642361, OLMALINC, RNF103-CHMP3, INPP5K, MIR3692,
MRPS18C, MACROD1, SLC25A24, MIR550A2, JMJD7, SNRNP27, LOC257396, CCDC150, LGALS8-AS1, STAT6, MCF2L2, TRPM4, DNAJC17, ERAL1, DEFB133, FAM216A, HIF1AN, GPR3, GDA, DRC4, BCDIN3D, ZNF487, C10orf71, LPIN3, VMA22,
ACOX1, PEBP1, ASCC1, WHAMMP3, SIDT2, LAMTOR2, GCDH, PIN4, INPPL1, HERC2P2, PPP2R5B, KIF16B, PAXIP1, FAM86EP, ERMARD, CYB5R1, TRMT61A, ZNF350, SLC25A14, SLC9A2, SLC38A7, AFMID, CFAP418, NME7, ZNF710,
NUDT1, ZNF554, SLC7A6OS, PIWIL4, PRMT7, MON1A, RAB13, EFCAB11, SYMPK, CUTC, ZC3H6, PRELID1, MIR3687, H4C2, COX17, EIF4ENIF1, TBC1D2B, FDXACB1, C12orf43, EIF2B4, YRDC, DNLZ, IFT88, NKIRAS1, FAHD2A,
ABHD11, MGC2752, TBL3, KIF18A, MOSMO, GFOD3P, APOBEC3B, SNORA11B, LOC728190, TMEM106C, WDR81, PCCA, EDF1, DCPH1, ZNF444, TRAPPC6B, NPHP4, SPATA24, KDELR1, GHDC, CARD8, LOC653513, POP1, MXD1, PKN3,
CUL9, MTSS2, LEO1, UNC50, DHDH, ASPSCR1, TMEM141, LRG1, AURKAP1, FKBP9, LINC02908, NEFH, IFT25, MZT2A, DHRS12, BLZF1, GSTT1, FTSJ3, POP4, FOXD2, FIS1, OR4K5, DHPS, EPG5, PLEKHM1P1,
MIR4257, DCP1B, ACAD10, TVP23B, NEMP2, P4HTM, RETSAT, BEND3, MIR4774, POLD4, GINS3, USP40, ATP11C, SPATA33, ENKD1, KIF20A, SLC9A8, PPP4R1L, FBXW4, GLB1L, IMP4, ZNF260, CEP55, SNX4, ASB13,
IDH3B, MGC16703, LOC220729, RPP40, MEX3D, FAM161B, NEK4, WDR83OS, UNKL, PGAP6, GOLGA8B, TUBA1B, GCAT, URGCP, YJU2B, ZNF48, SLC35G2, FGF11, PEX1, GNRHR2, METAP1D, RIDA, PLGRKT, BSN-DT, SNX30,
PCGF1, SCRN2, CCDC134, LDLRAD3, CXCL2, LOC400604, LOC391322, SANBR, STEEP1, MAPK3, DYNC2LI1, GLMN, PAGE5, TMEM101, LOC339874, LIN52, PHLDA1, DLG4, SSH1, LOC441242, ZNF561, FAM156A, C2orf76, TRIM21, RPL28,
GLUD2, ENTPD5, CHMP4A, TEX30, CYB561D1, CPSF7, PCGF5, LGALS12, RSU1, D2HGDH, SMARCD1, LINC00240, SLC6A19, TOB1, ZNF517, POLL, ALDOA, ANKRD13A, NXF1, TRMT10B, BEND6, SEPTIN7P2, RPS6KL1, TM4SF19-DYNLT2B, SNORD50A,
COA4, SNX22, MIR22HG, FGF5, RAB22A, VMA12, OR4M2, TECPR2, TMEM98, CARD6, C8orf33, PEX16, MLXIPL, B4GALT2, CLSTN3, NPM3, STAT2, FSBP, NEMP1, SLC35E3, GNPAT, POFUT2, DNAJC28, IFT52, HAX1,
AIFM1, STXBP1, ST20-MTHFS, DFFB, PNMT, CXCL3, IDNK, RHNO1, MIR330, ZNF257, DHRS1, ATP5PD, PITHD1, ZNF850, POTEF, MOGS, TAX1BP3, TEN1-CDK3, CC2D1A, SNORD17, BPHL, ZNF274, DDX50, TEP1, EMC9,
LANCL1, RNF19B, ZNF70, MIR3160-2, DPP7, PIF1, ZNF846, MED29, MIR4322, ZNF668, SNF8, TAF5, GPRIN1, NSUN3, RMP64, ATXN7L3, SPNS1, ZEB1, PPP6R2, PTRH1, USP5, EDEM2, LINC00685, H2BC18, SBDSP1,
ZNF468, NCAPD2, TNRC18, ERCC1, KIAA0753, ARAP3, GLMP, CTSA, MEX3A, UQCRH, LRRC37A3, DDIAS, DHDDS, ATP5MK, UQCR10, BRAP, CARINH, CARD8-AS1, MIR636, THOC3, BUD31, RNF181, DHRS4, HOOK2, COQ5,
APBB3, TTC31, WDR83, OAZ3, H3C10, PMVK, SPAG5-AS1, GET1, MIR181A2HG, MYCBP, ENDOD1, TTC8, ZNF75A, TSSC4, LAMTOR5, CPSF3, CCDC7, ABHD10, C18orf32, C9orf40, NDUFA6, SPRING1, SLC1A4, LOC100130950, ZNF813,
EIF4G3, CROT, HSD17B10, MIR1322, STAG3L2, CD80, RBM8A, SLC6A9, SLC25A40, OXSM, KCNH5, THYN1, NOL12, PDE4A, SNORD72, SRPRA, GPR68, L3MBTL2, SLC71A2, TGFBR3, SNORA60, TMCC1, ZNF324, ACOT13, P3H3,
POLR3GL, SFXN4, MAN2C1, PFN4, APBA3, COA3, LOC100506844, CDK11A, LOC100292680, RNASEH1, MOAP1, CEP250, SOCS7, TUBB4B, ZKSCAN4, AGGF1, UBALD1, IFT56, SRM, CFLAR-AS1, RHPN1, BIVM-ERCC5, CEP19, ZNF184, ASCC2,
CAPG, DDX59, RPS21, MAP3K12, CCDC57, SDHAF2, ALG3, RPL39L, PCNA, NUDT13, LOC100131067, CHMP6, STRADB, GZF1, IFT20, H19, ASAH2B, ANAPC13, DNAJB9, SNORD1A, KCNQ4, GLA, NMNAT1, RBM42, NTRK1,
KCTD13, DYNLT2, PRXL2C, PRECSIT, TTC12, KLC4, LINC00339, CEP104, LTK, SLC18B1, GPN3, CFAP410, EPHX2, SLC25A53, IFT172, TAF6, SCNM1, EMC3, MAP2K5, PAN2, IL17RA, WRAP73, IRX5, RUNX2, SNORA17A,
CHTF18, ARMCX5-GPRASP2, SNORA50A, SLC38A12, KANK2, OBSL1, ZNF788P, DENND6B, PIGZ, SLC25A44, TRAPPC12, STRA13, MAST3, BTN3A2, ZNF354B, BCS1L, ZNF17, COPG2, ZSWIM3, NR1H3, ZNF721, SLC9B1, NEK11, UBC, SEC31A,
NIF3L1, SWAP70, PCBP1-AS1, ALKBH6, SLC25A12, WDR70, RALGAPA1, VPS16, OSTM1, RRN3P3, NAT9, DRAP1, LOC646851, DCTN3, FAHD1, TERF2IP, ZNF599, TRMT5, SNORA79, FAM86C1P, AP5S1, GRIPAP1, QNG1, CD99L2, SLC29A1,
ZBTB45, MOCS1, ZNF513, TTPAL, PIP5KL1, PRPF31, CCRL2, NCKAP1L, LY6E, H2AC16, PARP16, SNORA13, TSC2, DEUP1, VPS45, DCAF13, APLF, IKBKB, TMEM230, FSAF1, BET1L, GATB, FAAP100, PKLR, C18orf54,
CEP131, OXNAD1, EIF3G, SEMA4C, LOC283335, MEAK7, SERINC5, DPH6, ATP2A1, LOC100506178, HLA-E, LOC100125556, ATP6V0E1, TMEM143, CCDC137, DTYMK, KCNAB2, ZSCAN21, ANKRD13D, THEMIS2, SSMEM1, NUP50, SRSF9, FAAP24, RPL7,
MSTO1, TIMM23, ZNF485, SNORD45B, PXMP2, FBXL6, MBLAC2, PTPDC1, DLX2, CSTB, YIPF1, ECH1, CCDC138, CYP26A1, GAGE2E, NBR2, NDUFA2, MIR629, POLR2J3, TMEM134, NIPAL3, GLOD4, ACAD8, FBXL19-AS1, STOML1,
LOC100131096, GDI1, STK36, HINT2, C1RL-AS1, JKAMP, NUDT16, WDR31, TMEM107, ZNF623, RPA2, TERC, SNORD58C, NICN1, MTMR14, TUBA4B, CHST14, ACOX3, NOP9, FBXO10, EMC6, AMER1, EPOR, ZNF212, SNORA44,
CD63, MPND, PLPPR2, PCGF2, GPR137, GMDS, VPS39, MRPL11, MPHOSPH10, CREBL2, DDN, LINC00052, ZNF646, DNAJC9, MRPS34, NPHP3-AS1, DDX53, TRAPPC13, C19orf47, CRACR2B, NOL8, HNRNPL, GPATCH11, NIPSNAP3A, NDUFA12,
PCIF1, IL10RB, RNF123, SLC25A15, ZNF436-AS1, CD2BP2, MPDU1, LOC100507462, LCMT1, DYNC2I2, FHIP2B, NOP16, COMMD1, WAS, LOC100302650, RPS23, S1PR2, LOC100288069, SNORD15B, POLR2J4, SLC52A2, SLC25A32, LOC100507032, APEH, ZNF425,
LOC100133957, WRAP53, SLC66A3, ZNF324B, MAN2B2, BRME1, ATG9A, OGFOD3, H4C11, TIGD2, EXD2, RBAK, ZNF630, DAB2, MAP1A, PSMB6, PIGG, FBF1, ALKBH3, IK, ZNF254, CHFR, SNORD24, MUC1, SNORD101,
MIR3198-1, LRFN4, FOXH1, ALAD, SLC35A3, ZNF514, LOC441601, LDAH, PNMA8A, HACL1, SWSAP1, ZNF695, RFC3, COL4A5, CFAP68, WDPCP, TOX4, DHX38, ZNF77, MIR145, GSTZ1, RNASEH2A, CLUHP3, ZNG1A, MCRIP1,
CEP162, BCL7C, HSPBP1, SDHAP1, GTF2H2C, LOC100506714, GNL3, CCDC117, ALPK1, LCA5, CRAT, TXN2, POM121, ASMT, SLC16A13, GTF2H2C_2, HARS2, SLC38A6, PLAGL1, SCAMP2, SNORD46, VSIR, CCDC169-SOHLH2, TBCC, TTC33,
TRMT112, LOC375190, GAGE4, CLPTM1L, TSGA10, TEFM, ZGRF1, KRT19, THOC5, ELMO2, RASSF7, CHMP1A, NT5DC2, MIR148A, HAUS1, PDE4DIP, TEX22, LOC100507466, EIF1AD, ATXN7L1, SNAPC2, PDAP1, ZNF784, GAGE7, CKAP2,
HAUS5, ZNF579, SMCR8, APOBEC3F, RNF31, CFAP36, ZNF432, FICD, NAA38, MDH1, VAV1, TP53I13, INTS6, NDUFS8, PMS2P5, BEST1, DOCK8-AS1, ISOC2, ZNF747, RPL14, TGDS, LOC100128098, LDAF1, SLC68A1, SNORD110,
EFHC1, N4BP2, SNORA9, PMM1, SUOX, LOC257358, CIB2, NOC4L, WDR18, HIRIP3, GALNS, HDHD3, COPG1, TP53I3, ARMC7, ETFDH, ANO9, LIPT1, TAF11, MRE11, MRTO4, LOC100130987, FLJ37035, PCED1B, LOC100506469,
MIR3190, HBQ1, RAB24, ACTB, RBM48, FRMD8, SPCS1, SNORA71C, LOC144438, KDM8, C10orf95, RABEPK, MRPS11, DUS2, VAMP3, PAAF1, BSN, FLJ21408, ZER1, MRPL28, SUMF1, VWA1, LOC100507373, SSR4, HTRA2,
ZNF786, SCYL1, MIR3191, AP5B1, LOC100505681, PROCA1, HNRNPA1L2, MUTYH, NFKBIB, ZFYVE19, CENPI, RMI2, RPL9, SLC25A5-AS1, TPP1, ISG15, CEP89, ZBED8L, ZNF573, ISY1-RAB43, ZBTB14, ANKRD34A, FRA10AC1, RNF41, STK11IP,
GATA1, IL10RA, LIMK2, TADA2A, LOC284801, CNPY2, EMC1, MIR210HG, SPMIP4, ZBTB37, PLEKHH3, BST2, PCBD1, SNRNP35, CCDC43, OSBPL7, CYB5D1, TYW3, NTHL1, POLDIP2, PRPF6, ARMCX5, GARRE1, MIR210, TCEANC,
MICU2, CDKN1C, FBXL19, CYTH1, TUBB3, MAP1LC3B2, MIR22, RPAIN, SNORD74, ZNF546, DCPS, NGDN, INO80E, ANTKMT, MIR762, LOC641367, TIMM29, COMMD9, LOC100132356, TK2, FTL, CRYZL1, MIR675, XPO5, COMMD8,
CDCA8, NSMCE1, MTCP1, NBN, DPY30, MLLT10P1, LOC554206, LTO1, EPOP, PNKD, POM121C, NAXE, FBXO48, SCRN3, BBOF1, ARFRP1, KATNB1, NMRK1, CCNE2, LOC654433, ARL6IP5, MOCS2, UXT, LOC729234, POMZP3,
LOC100507066, SUPT4H1, ABCA8, EMID1, SSX3, WDR13, DLX1, PRDX5, ZNF584, BBS2, POLR3G, ZNF226, GMIP, NAGK, BCL9L, FRS3, NNAT, PLCD3, ZFP62, MIR93, ANKZF1, TKFC, KLHL32, MIR4513, ANKRD37,
LOC100268168, RUNDC1, UBE3D, UGDH, PSMD13, TNFSF9, WBP2, ZNF559-ZNF177, TUSC2, TFIP11, SAMM50, KCTD5, ANKRD42, XPC, ZNF688, TNFAIP1, MED8, CEP63, HIP1, PTOV1, LZIC, HCG25, LOC439994, TMEM231, NBR1,
GPC6, GDAP2, SERAC1, CZIB, LOC96610, BCKDK, SMG9, PPP2R3B, NDUFA7, LMAN2L, ADAT1, COQ7, ATG2B, PSENEN, ZDHHC24, CFL1, NUDT15, ERGIC3, SDR39U1, URB1-DT, PEX7, MRPL45, URB1, LARS2, SLC27A4,
UFL1, ZNF490, IFT70A, STK16, LARP7, WDR37, RPL26L1, RPP25L, SLC35D4, EEF1AKMT3, GUSBP1, SH3BGR, ENTPD7, HSPBAP1, NEDD4, ZCCHC10, GTF3C6, SPIN3, MICAL1, TOP3A, MCEE, EPM2A, GTF2H5, MIR4646, DOLPP1,
HRAS, LOC100506874, SWI5, DRC8, TMEM67, MIR663B, TDP2, PPCS, ZNF600, PDCD11, TEDC2, TTLL5, TBC1D22A, FAM185A, WDR19, MTCL1, ATG2A, TMEM74B, LOC644656, ZNF283, LOC389906, CXorf38, PPCDC, CAD, LOC729609,
KCTD21, MIR3124, LOC150776, PARP6, INHA, LOC100288432, TBX6, FTSJ1, SPA17, ZNF572, ENDOV, TPCN2, DHODH, DYNLT4, MZF1, RTL6, COX16, TRAPPC2L, HNRNPH2, ARMCX6, CYB561, ZNF10, MIR4645, MROH6, LOC100132273,
SH3BP5L, DCAKD, ZFP69, ZNF613, SNUPN, SLC26A2, SPHK1, DXO, EOLA2, PLXNB3, ANKRD36B, SNORD65, MIS12, MED18, ACYP2, POMT2, MAN2B1, SNORA36A, FAM234A, RFT1, KCTD2, ZMAT5, GLTPD2, SLC12A9, ZNF264,
ZFAT, RBAK-RBAKDN, SLC26A6, FBXL8, RBX1, PITPNM1, LOC441009, PLEKHG2, GSS, BRICD5, PHPT1, SERHL, CSTF2, ZNF25, CENPS, RPPH1, ZNF248, TMEM150A, ARMH3, SLC38A9, ORC1, ALG2, SPG21, TESK2, MIR1908,
KIF3B, HEXD, HMG20B, CASC3, C4orf46, TRMT44, DMAP1, ATP8B3, QTRT1, MIR3165, SNORD50B, DDA1, FHIP2A, ACY1, LYSET, TACO1, TRMT2B, SBDS, LINC01530, INTS15, NSUN5P2, SNORA24, SFXN2, MCTS2, GMPPB,
CCDC152, NPRL2, FOXM1, ZDHHC4, FLYWCH2, CNPPD1, STRADA, SNORD105, ITM2C, DBI, TOMM22, ITPA, SNORA64, TRIAP1, ZNF142, NQO1, RTEL1-TNFRSF6B, EMD, SBNO1, PSMC5, SNX29, PORCN, ING4, PIR, MIR92B,
SNORA2B, C1orf122, MIR4706, CCNF, ZIC5, RAD9A, PLCXD1, LRRC20, KPTN, KAT8, LOC147804, ACP2, ZNF501, DOK1, HGSNAT, RNF25, DDX11L2, FTO, WSB2, TOP6BL, LINC00471, BRCA1, UROD, LOC401109, METTL21A,
ANKRD20A11P, POLR2H, PROSER3, NUBPL, ROGDI, LOC81691, ALG12, DYNLT2B, COMMD4, LOC100287042, SNX1, ASTE1, BAD, LAGE3, RFC2, UNC13D, AGO1, RPUSD1, SNORD58A, ZNF593, PIGQ, ZDHHC12, HERC2, PPWD1, BRMS1,
LIN37, NEDD8-MDP1, ZNF333, MRI1, RNASEK-C17orf49, RAB2B, PLBD1, PPBPP2, LOC100134368, PLSCR3, ERCC5, LOC731223, ZNF300, ZP3, TAF12, APH1B, ZNF783, ANXA5, RWDD2B, EPHB4, LRRC41, GSTM4, ZNF774, ZNF717, METTL4,
ERI2, LLGL1, ATG16L2, S100A6, BBS1, MIR545, DEDD2, ATP1A1-AS1, CIPC, PHF7, TAF9B, BBS10, LIAS, BPNT1, REEP4, DPCD, RAMAC, PEA15, GRPEL2, GDPD5, TRIM5, MYBL2, ERCC4, UBR7, ZNF480,
HRC, PHB2, TP53TG1, C16orf86, PTPN18, NELFB, MIR4530, ZSCAN2, SIRT3, SMIM10, LYRM2, FIRRM, CRTAP, FOXRED1, SAP18, MIR374A, PTPA, SLC39A11, MRM2, LRRC8E, CNNM3, MRPL54, PMPCA, CDKN2D, RABGGTA,
BAP1, BCAS2, LOC100859930, NR4A2, METTL15, RPA1, MFSD1, CHMP2A, TINF2, DHFR2, TTC5, KIAA1586, GATC, TMEM35B, CLTCL1, RAD51D, MMAB, MIR1282, DNAL1, EXOC3, SEC23A, ZEB1-AS1, GOLGA2, ZNF398, SPAG5,
NUP210L, QARS, GCHFR, ARL3, ANKRD36, CCDC9, OSGEPL1, FBXL15, ACADVL, PDCD2L, SARS2, PRPF38A, SAT1, P2RX6, ZNF845, MIR4657, SERPIND1, HEATR6, EMG1, SNORA7B, SNORD126, MTHFSD, RPS28, COG7, CYBA,
MFSD11, WASHC2C, MPV17, GNPDA1, NAT14, XRCC1, RPLP1, BBS5, NEURL2, GBA1, VPS33A, IRF3, NDC80, GOLGA1, UVSSA, ERCC3, IFT46, MRPL9, PSME1, IRF9, SNORA61, MRPS7, LYSMD1, RCCD1, UBE2Q1,
CTDSPL, MIR1914, NES, SNORA16A, IRF7, MIR4736, IFT81, SMAD7, ADAM15, ZNF395, ABRAXAS1, LOC285540, MCM8, ZNF337, SERPINF1, METTL2A, EXOC3-AS1, WNK4, LOC619207, HNMT, RASGRP4, BRD8, CTNS, ZNF594, TMED4,
SEPHS1, PAF1, ARL16, CTDSP1, TMEM219, ODR4, SNORD54, MIR3655, CCDC28A, ZC3H10, EOLA1, HMGCL, ACOT7, DIMT1, SNORA10, AARSD1, GCC2, TRMT6, CDKL3, MIR581, PHC1, OXLD1, ZNF641, MCFD2, TRAK2,
PCBP1, SETD6, LTBR, MIR4669, MIR3193, JRKL, SHPK, PRTFDC1, CAMTA2, MIF4GD, SZT2, B4GALNT4, ZNF839, TBKBP1, LMNTD2, ACBD5, MIR3609, SNX17, WASHC3, SMIM8, PARP9, KDELR3, ZBTB6, TK1, HIC2,
ZNF436, MIR3146, KRT18, PIGF, RBM43, CRYL1, ARID3B, FAM241B, ECE2, SMPD1, LINC00221, LOC642236, TEKT4P2, ZNF619, TRIP10, EDRF1, INPP5B, ZNF30, CBY1, CIRSR, GUSBP4, STARD8, LEKR1, METTL1, LOC100233209
